microRNA set: peripheral nervous system neuron development (GO:0048935)
Species: Rattus norvegicus
Database: miEAA, GO Annotations indirect mature

microRNAs (2):
rno-miR-9a-5p rno-miR-31a-5p
